# oxidoreductase complex (GO:1990204)

Organism: Rattus norvegicus
Source: miEAA, GO Annotations indirect mature

microRNAs (1):
- rno-miR-378a-3p
